Compound: OSELTAMIVIR
Species: Homo sapiens
Database: Probes & Drugs

Targets (3):
- NEU1 (neuraminidase 1): inhibitor
- NEU2 (neuraminidase 2): inhibitor
- XK (X-linked Kx blood group antigen, Kell and VPS13A binding protein): inhibitor; biochemical pActivity 5.73; cellular pActivity 7.11; drug target
